Organism: Xenopus laevis
Source: Alliance of Genome Resources disease annotations
Evidence codes: IEA electronic annotation

Associated genes (1):
- plin1.L (perilipin 1 L homeolog): implicated via orthology, IEA based on PLIN1 (Hsa)

Disease: familial partial lipodystrophy type 4
A familial partial lipodystrophy characterized by autosomal dominant inheritance of loss of subcutaneous adipose tissue primarily from the lower limbs, insulin-resistant diabetes mellitus, hypertriglyceridemia, and hypertension that has material basis in mutation in the PLIN1 gene on chromosome 15q26.
Identifier: DOID:0070205
Synonyms: familial partial lipodystrophy associated with PLIN1 mutations; FPLD4; PLIN1-RELATED CONDITION; PLIN1-related familial partial lipodystrophy; PLIN1-related FPLD
Parent terms: is a familial partial lipodystrophy; is a autosomal dominant disease
